GO0001818 negative regulation of cytokine production
Homo sapiens, miEAA, miRWalk GO mature

microRNAs (19):
hsa-let-7a-5p, hsa-miR-101-3p, hsa-miR-124-3p, hsa-miR-128-3p, hsa-miR-146a-5p, hsa-miR-146b-5p, hsa-miR-148a-3p, hsa-miR-155-5p, hsa-miR-15a-5p, hsa-miR-16-5p, hsa-miR-19a-3p, hsa-miR-21-5p, hsa-miR-210-3p, hsa-miR-26b-5p, hsa-miR-27a-3p, hsa-miR-744-5p, hsa-miR-9-5p, hsa-miR-92a-3p, hsa-miR-93-5p
